nuclear export
Dictyostelium discoideum, Gene Ontology annotations

The directed movement of substances out of the nucleus.

Identifier: GO:0051168
Synonyms: export from nucleus; nucleus export; substance nuclear export
Parent terms: is a nucleocytoplasmic transport
Child terms with annotated genes: ribosomal subunit export from nucleus (13); RNA export from nucleus (44); protein export from nucleus (15)
Aspect: biological process
Evidence codes: IBA biological aspect of ancestor; IEA electronic annotation

Genes annotated directly (6):
- DDB_G0279765 (hypothetical protein): involved in, IBA
- DDB_G0283745 (armadillo-like helical domain-containing protein): involved in, IEA
- DDB_G0285563 (hypothetical protein): involved in, IBA
- ipo13A (importin 13): involved in, IEA
- ipo13B (importin 13): involved in, IEA
- ranbp1 (Ran binding protein 1 domain-containing protein): involved in, IBA

Further genes annotated to more specific terms (62):
- thoc6 (WD40 repeat-containing protein)
- nup98 (hypothetical protein)
- DDB_G0276031 (WD40 repeat-containing protein)
- nmd3 (60S ribosomal export protein)
- fray2 (FRAY subfamily protein kinase)
- nup155 (nucleoporin 155)
- DDB_G0287633 (DSS1/SEM1 family protein)
- DDB_G0292662 (hypothetical protein)
- DDB_G0274327 (IWS1 family protein)
- DDB_G0289573 (hypothetical protein)
- DDB_G0293534 (hypothetical protein)
- DDB_G0278851 (hypothetical protein)
- DDB_G0269722 (hypothetical protein)
- prmt1 (protein arginine methyltransferase)
- thoc7 (hypothetical protein)
- xpot (armadillo-like helical domain-containing protein)
- xpo6 (exportin 6)
- sdad1 (SDA1 domain-containing protein)
- DDB_G0288073 (hypothetical protein)
- ranA (GTP-binding nuclear protein Ran)
- helC (DEAD-box RNA helicase)
- DDB_G0288355 (RmlC-like cupin family protein)
- nup107 (nucleoporin 107)
- xpo1 (chromosome region maintenance protein 1)
- DDB_G0285361 (RNA recognition motif-containing protein RRM)
- DDB_G0279039 (hypothetical protein)
- DDB_G0285363 (hypothetical protein)
- DDB_G0272294 (hypothetical protein)
- DDB_G0293878 (hypothetical protein)
- DDB_G0279367 (hypothetical protein)
- DDB_G0291838 (hypothetical protein)
- DDB_G0292886 (hypothetical protein)
- DDB_G0276255 (hypothetical protein)
- DDB_G0294292 (unclassified GTPase)
- rae1 (WD40 repeat-containing protein)
- nup62 (nuclear pore protein)
- ranB (GTP-binding nuclear protein Ran)
- nup93 (nucleoporin 93)
- DDB_G0269502 (hypothetical protein)
- fray1 (FRAY subfamily protein kinase)
- xpo5 (armadillo-like helical domain-containing protein)
- DDB_G0267642 (hypothetical protein)
- xpo4 (exportin 4)
- DDB_G0284241 (proteasome component region PCI domain-containing protein)
- DDB_G0274789 (hypothetical protein)
- calA (hypothetical protein)
- DDB_G0267918 (hypothetical protein)
- nvl (AAA ATPase domain-containing protein)
- DDB_G0274915 (hypothetical protein)
- xpo7 (RAN binding protein 16)
- DDB_G0278271 (hypothetical protein)
- DDB_G0279663 (SAP DNA-binding domain-containing protein)
- ltv1 (hypothetical protein)
- nup85 (nucleoporin 85)
- ncbp2 (RNA recognition motif-containing protein RRM)
- thoc2 (hypothetical protein)
- ncbp1 (initiation factor eIF-4 gamma middle domain-containing protein)
- nup133 (nucleoporin 133)
- DDB_G0272200 (hypothetical protein)
- eIF6 (eukaryotic translation initiation factor 6)
- DDB_G0286455 (hypothetical protein)
- thoc1 (hypothetical protein)
